# Chromosome 12, 12P Trisomy

Organism: Homo sapiens
Source: Harmonizome dataset DisGeNET Gene-Disease Associations
Set type: disease
Association: gene-disease associations curated from genetic association studies
Measurement: genetic association by data aggregation from genome-wide association and other genetic association studies

Genes (9):
MS4A1, SF3B1, CD79B, ENO2, ITGA4, ZAP70, NOTCH1, CD38, BIRC3

Link: https://www.disgenet.org/browser/0/1/0/C0795845
